# Autoimmune Diseases

Organism: Homo sapiens
Source: Harmonizome dataset HuGE Navigator Gene-Phenotype Associations
Set type: phenotype
Association: gene-phenotype associations by automated GWAS curation
Measurement: genetic association by text-mining

Genes (269):
ABCF2, ABO, AIF1, AIRE, ANKRD55, ANXA5, APOH, AR, ARID5B, ATG16L1, ATG5, ATXN2, B4GALT1, BACH2, BAK1, BANK1, BLK, BLTP1, BMP15, BUD13, C1QTNF6, C4A, C4B, C5, CAPZB,
CCL21, CCL3L1, CCL4L2, CCR3, CD226, CD274, CD40, CD58, CD80, CD86, CDHR5, CDK6, CDKN2B-AS1, CFH, CFI, CFTR, CIITA, CLEC16A, COL11A2, COTL1, CR1, CR2, CRP, CTLA4, CTSH,
CXCL12, CYP11B2, CYP21A2, DCC, DEFB1, DERL3, DNASE1, DUSP10, ELF5, ERAP1, ERBB3, ERVK-18, ESR1, ESR2, F2, F5, F8, FAM167A, FAS, FASLG, FCGR2A, FCGR2B, FCGR3A, FCGR3B, FCRL3,
FMR1, FOXE1, FOXP3, FSHR, FUT8, GDF9, GSDMB, GZMB, HAVCR1, HLA-A, HLA-B, HLA-C, HLA-DPB1, HLA-DQA1, HLA-DQB1, HLA-DRA, HLA-DRB1, HLA-DRB3, HLA-DRB4, HLA-G, HMOX1, HNF1A, HSPA1B, IBD5, ICA1,
ICAM1, IFIH1, IFNB1, IFNG, IFNW1, IKZF1, IKZF4, IL10, IL12A, IL12B, IL13, IL17A, IL17F, IL18, IL18RAP, IL1A, IL1B, IL1R1, IL1RN, IL2, IL21, IL23R, IL24, IL2RA, IL4,
IL4R, IL6, IL6R, IL6ST, IL7R, INS, IRF5, IRF7, IRF8, IRGM, ITGAM, ITGAX, JAK2, KCNA3, KIF5A, KIR2DL1, KIR2DL2, KIR2DL3, KIR2DL4, KIR2DL5A, KIR2DP1, KIR2DS1, KIR2DS2, KIR2DS3, KIR2DS4,
KIR2DS5, KIR3DL1, KIR3DL2, KIR3DL3, KIR3DS1, KMT5B, LCE3B, LCE3C, LGALS8, LPP, LTA, LYN, MASP2, MBL2, MCPH1, MEFV, MEN1, MGAT3, MIF, MIR146A, MIR499A, MPO, MST1, MT-TL1, MVK,
MYO9B, NAA25, NFKB1, NFKBIA, NFKBIL1, NLRP1, NLRP3, NMNAT2, NOD2, NR3C1, NRXN3, OLIG3, ORMDL3, PADI4, PDCD1, PDE8B, PHLDB1, PHRF1, PLCL1, PRDX5, PRF1, PRL, PRLR, PRSS1, PSTPIP1,
PTGER4, PTPN2, PTPN22, PTPRC, PTTG1, PXK, RAET1L, REL, RERE, RGS1, RSBN1, RTEL1, RTEL1-TNFRSF6B, SCUBE1, SCUBE2, SERPINA5, SERPINE1, SEZ6L, SH2B3, SIAE, SLC11A1, SLC22A4, SLC26A4, SMARCB1, SMARCD3,
SMOC2, SPINK1, ST6GAL1, STAT3, STAT4, STX17, SUMO4, TAGAP, TAPBP, TCF7L2, TDRD10, TERT, TG, TGFB1, TGFBR2, TIPARP, TLR3, TLR4, TNF, TNFAIP3, TNFRSF14, TNFRSF1A, TNFRSF1B, TNFSF13B, TNFSF4,
TNIP1, TP53, TPMT, TRAF1, TRAF6, TRB, TRIB3, TSHR, TYK2, TYR, UBASH3A, UBE2L3, ULBP3, VAV3, VDR, VTCN1, XKR6, ZFP36, ZPBP2
